Organism: Homo sapiens
Source: Enrichr
Each entry lists genes mapped to variants associated with a trait.

## Generalized Anxiety Disorder GAD
Genes: ALDH1A1, PRL, EHMT2, DRD2, HTR1A, CYP3A5, NFE2L2

## Genitial Herpes
Genes: PNP, SLC15A1, IL10, RECQL, DNTT, ABL1

## Glaucoma
Genes: CHRM3, CHRM4, CHRM1, CHRM2, CHRM5

## Headache
Genes: ACHE, CHRM3, CHRNA2, CHRM4, ACE, CHRM1, CHRM2, CHRM5

## Heavy Leg Syndrome
Genes: KDM4A, POLB, POLK, AHR, POLH

## Hepatic Encephalopathy HE
Genes: GYPA, CXCR4, SLC2A4, RLN2, PIK3CG

## Hookworm
Genes: GMNN, TUBB, CYP1A2, TUBA1A, TUBB4B

## Human Immunodeficiency Virus HIV 1
Genes: CYP3A43, CYP3A4, CYP3A5, CH25H, CYP3A7

## Hyperglycemia
Genes: KCNJ10, CYP2C9, KCNJ11, G6PD, ABCC8, PPARG, SLC2A4, KCNJ1

## Hyperthyroidism
Genes: CYP2C9, TPO, CYP1A2, HLA-B, CYP2C19, HLA-DRB1

## Hypoactive Sexual Desire Disorder
Genes: MC3R, MC2R, MC1R, MC5R, MC4R, NR3C2

## Hypothyroidism
Genes: CYP2C9, THRB, THRA, CYP2D6, CYP1A2, HTR1B, CYP3A4, CYP2C19

## Indigestion
Genes: ACHE, CHRM3, CHRNA2, CHRM4, ACE, CHRM1, CHRM2, CHRM5

## Inflammatory Bowel Disease
Genes: PLA2G2E, CHUK, ALOX5, PTGS1, PTGS2

## Influenza A Virus Infection
Genes: GRIN3A, GRIN2B, GRIN2A, SLC22A1, DRD2, GRIN2D, GRIN2C

## Insomnia
Genes: SLC36A2, SLC36A1, RGS4, MAPT, ALDH1A1, EHMT2

## Joint Inflammation
Genes: KCNA1, PLA2G2A, HEXB, PPY, NR3C1

## Labor Induction
Genes: PTGFR, PTGER1, TBXA2R, PTGDR2, PTGER2, PTGER3, PTGER4, PTGDR

## Leishmaniasis
Genes: ABCB1, PLA2G1B, CSF2, PIK3CA, TNF

## Malaria
Genes: G6PD, CYP2C8, CYP1A1, CYP1B1, HNMT

## Meningitis
Genes: ALDH1A1, HMGB1, CYP3A4, CYP2C19, CD55

## Menstrual Pain
Genes: CYP2C9, HRH1, CYP2D6, CYP1A2, CYP3A4, CYP2C19, KCNH2

## Muscle Relaxant
Genes: CHRM3, CHRM4, CHRM1, CHRM2, CHRNA7

## Myelofibrosis
Genes: BRD4, FLT3, JAK3, TYK2, JAK1, JAK2

## Myocardial Perfusion Imaging MPI
Genes: ADORA2B, ADORA2A, AMPD1, ADORA3, ADORA1

## Narcolepsy
Genes: ACHE, ADRB2, DRD2, SLC6A2, SLC18A2, ADRA1A

## Nicotinism
Genes: CHRNA2, CHRNB2, CHRNA4, CHRNA3, CHRNB4, CHRNA6, CHRNA7

## Obesity
Genes: ACHE, ADRB2, DRD2, SLC6A2, SLC18A2, ADRA1A

## Otitis
Genes: KDM4A, CTDSP1, SUMO1, MPO, ACP1

## Parenchymal Neurocysticercosis
Genes: GMNN, ATAD5, TUBB, CYP1A2, TUBA1A, TUBB4B, HSPB1, CYP2J2

## Percutaneous Coronary Intervention PCI
Genes: FGB, FGG, ITGA2B, ITGB3, FGA

## Pharyngitis
Genes: SLC15A1, SLC15A2, ABCC2, SLC22A6, NR1I2, ANPEP, SLC22A8

## Pinworm
Genes: GMNN, TUBB, CYP1A2, TUBA1A, TUBB4B

## Plague
Genes: ABCB1, IL6, GSR, TOP2A, RCE1

## Poison Antidote
Genes: CAT, ADH1C, ADH1B, ADH1A, EHMT2, AKR1A1

## Postpartum Hemorrhage PPH
Genes: AR, HTR1E, DRD2, HSD17B10, ADRA1A

## Premature Ejaculation PE
Genes: CYP2D6, HTR1B, HTR2C, HTR1A, SLC6A4

## Prostate Cancer
Genes: AR, CYP17A1, TSPYL1, DSE, CYP11B1, PTEN

## Psoriatic Arthritis
Genes: CDK6, CDK4, PDE4D, PDE4C, PDE4B, PDE4A

## Pyelonephritis
Genes: ABCB1, IL6, GSR, TOP2A, RCE1


Collection: MAGMA Drugs and Diseases
